microRNA set: regulation of microtubule depolymerization
Species: Mus musculus
Database: miEAA, miRPathDB GO Biological process mature

microRNAs (4):
mmu-miR-466o-5p, mmu-miR-1306-5p, mmu-miR-466b-5p, mmu-miR-466c-5p
